# ATP biosynthetic process (GO:0006754)

Organism: Caenorhabditis elegans
Source: WormEnrichr library GO Biological Process 2018
Set type: genes annotated to a Gene Ontology biological process

Genes (10):
- asb-1 (ATP synthase F(0) complex subunit B1, mitochondrial)
- asb-2 (ATP synthase F(0) complex subunit B2, mitochondrial)
- asg-1 (putative ATP synthase subunit g 1, mitochondrial)
- asg-2 (putative ATP synthase subunit g 2, mitochondrial)
- atp-5 (ATP synthase subunit d, mitochondrial)
- F58F12.1 (ATP synthase subunit delta, mitochondrial)
- ndx-4 (Bis(5'-nucleosyl)-tetraphosphatase)
- unc-32 (V-type proton ATPase 116 kDa subunit a 1)
- vha-10 (putative V-type proton ATPase subunit G)
- Y82E9BR.3 (ATP synthase c subunit)
